Organism: Homo sapiens
Source: miEAA, miRTarBase mature

microRNAs (33):
- hsa-miR-126-3p
- hsa-miR-1827
- hsa-miR-22-5p
- hsa-miR-3184-3p
- hsa-miR-342-3p
- hsa-miR-34b-3p
- hsa-miR-3614-5p
- hsa-miR-3689d
- hsa-miR-377-3p
- hsa-miR-3929
- hsa-miR-4478
- hsa-miR-4649-3p
- hsa-miR-4722-5p
- hsa-miR-4768-3p
- hsa-miR-485-5p
- hsa-miR-6134
- hsa-miR-6500-3p
- hsa-miR-665
- hsa-miR-6746-5p
- hsa-miR-6771-5p
- hsa-miR-6808-5p
- hsa-miR-6817-3p
- hsa-miR-6851-5p
- hsa-miR-6873-3p
- hsa-miR-6880-5p
- hsa-miR-6884-5p
- hsa-miR-6893-5p
- hsa-miR-6895-3p
- hsa-miR-7110-3p
- hsa-miR-7160-5p
- hsa-miR-7847-3p
- hsa-miR-8485
- hsa-miR-940

microRNA set: SLC41A2
